Organism: Homo sapiens
Source: Harmonizome dataset GeneRIF Biological Term Annotations
Set type: biological term
Association: gene-biological term associations from literature-supported statements describing functions of genes
Measurement: association by literature curation

Genes (24):
- RAB11B (RAB11B, member RAS oncogene family)
- ICAM1 (intercellular adhesion molecule 1)
- MMP9 (matrix metallopeptidase 9)
- HPR (haptoglobin-related protein)
- HTN3 (histatin 3)
- IL2RA (interleukin 2 receptor subunit alpha)
- FOXP3 (forkhead box P3)
- TLR9 (toll like receptor 9)
- FECH (ferrochelatase)
- SERPINB4 (serpin family B member 4)
- DEFB4A (defensin beta 4A)
- CD36 (CD36 molecule (CD36 blood group))
- IFNG (interferon gamma)
- AHSG (alpha 2-HS glycoprotein)
- SLC11A1 (solute carrier family 11 member 1)
- SERPINB3 (serpin family B member 3)
- STAT6 (signal transducer and activator of transcription 6)
- MTA1 (metastasis associated 1)
- CD4 (CD4 molecule)
- APOA1 (apolipoprotein A1)
- ACKR1 (atypical chemokine receptor 1 (Duffy blood group))
- FCGR2B (Fc gamma receptor IIb)
- PF4 (platelet factor 4)
- APOL1 (apolipoprotein L1)

Gene list: parasites
